interleukin-1 receptor activity
Mus musculus, Gene Ontology annotations

Combining with interleukin-1 to initiate a change in cell activity. Interleukin-1 is produced mainly by activated macrophages and is involved in the inflammatory response.

Identifier: GO:0004908
Synonyms: IL-1 receptor activity; IL-1R
Parent terms: is a cytokine receptor activity
Child terms with annotated genes: interleukin-1, type I, activating receptor activity (2); interleukin-1, type II, blocking receptor activity (2)
Aspect: molecular function
Evidence codes: IBA biological aspect of ancestor; IDA direct assay; IEA electronic annotation; IMP mutant phenotype; IPI physical interaction; ISO sequence orthology

Genes annotated directly (6):
- Il18rap (interleukin 18 receptor accessory protein): enables, IEA
- Il1r1 (interleukin 1 receptor, type I): enables, IDA PMID:10854325; IDA PMID:11880380; IMP PMID:23395675; IEA; 2 more
- Il1r2 (interleukin 1 receptor, type II): enables, IPI with PR:000045525 (has input PR:000045525) PMID:23395675; IEA; IBA
- Il1rap (interleukin 1 receptor accessory protein): enables, IDA PMID:11880380; IEA; IBA
- Il1rl1 (interleukin 1 receptor-like 1): enables, IEA
- Il1rl2 (interleukin 1 receptor-like 2): enables, IEA

Further genes annotated to more specific terms (1):
Il1rapl2
